Organism: Homo sapiens
Source: TFLink, small- and large-scale evidence

Targets (37):
- ANKRD54 (ankyrin repeat domain 54)
- ARF3 (ARF GTPase 3)
- ARHGAP24 (Rho GTPase activating protein 24)
- ASPHD1 (aspartate beta-hydroxylase domain containing 1)
- ATN1 (atrophin 1)
- BCL7A (BAF chromatin remodeling complex subunit BCL7A)
- BRWD1 (bromodomain and WD repeat domain containing 1)
- CABIN1 (calcineurin binding protein 1)
- CASC3 (CASC3 exon junction complex subunit)
- CDKL5 (cyclin dependent kinase like 5)
- CERS5 (ceramide synthase 5)
- CORO1C (coronin 1C)
- CRYZL1 (crystallin zeta like 1)
- EFCAB7 (EF-hand calcium binding domain 7)
- EFHB (EF-hand domain family member B)
- FAM168A (family with sequence similarity 168 member A)
- FBXO31 (F-box protein 31)
- FCHSD2 (FCH and double SH3 domains 2)
- ITGB3BP (integrin subunit beta 3 binding protein)
- ITSN1 (intersectin 1)
- KSR2 (kinase suppressor of ras 2)
- MAP1LC3B (microtubule associated protein 1 light chain 3 beta)
- OPTN (optineurin)
- PLEKHG3 (pleckstrin homology and RhoGEF domain containing G3)
- PRSS8 (serine protease 8)
- PTCH1 (patched 1)
- QPCTL (glutaminyl-peptide cyclotransferase like)
- RABGAP1L (RAB GTPase activating protein 1 like)
- SNRPD2 (small nuclear ribonucleoprotein D2 polypeptide)
- STAT6 (signal transducer and activator of transcription 6)
- STX6 (syntaxin 6)
- TRAPPC9 (trafficking protein particle complex subunit 9)
- TSC22D4 (TSC22 domain family member 4)
- TXLNB (taxilin beta)
- TYR (tyrosinase)
- ZNF10 (zinc finger protein 10)
- ZNF790 (zinc finger protein 790)

Transcription factor: ZNF169 (zinc finger protein 169)
